# Fructosuria

Organism: Rattus norvegicus
Source: SMPDB, Enrichment Map gene sets
Note: members projected from human orthologs

Genes (17):
Aldob, Fbp1, Pmm1, Khk, Tpi1l2, Fcsk, Gmds, Mpi, Fpgt, Pfkl, Pfkfb1, Sord, Aldoa, Phpt1, Gmppb, Gfus, Akr1b1

Identifier: SMP0000561
